# 3'-5' exonuclease activity (GO:0008408)

Organism: Caenorhabditis elegans
Source: WormEnrichr library GO Molecular Function 2018
Set type: genes annotated to a Gene Ontology molecular function

Genes (23):
- hpr-9 (Cell cycle checkpoint control protein;Cell cycle checkpoint protein hpr-9)
- W05H12.2 (pseudo)
- W02F12.4 (Exonuclease domain-containing protein)
- mre-11 (Double-strand break repair protein mre-11)
- ZK1098.3 (uncharacterized protein)
- mrt-1 (5' exonuclease Apollo)
- R02D3.8 (Exonuclease domain-containing protein)
- eri-1 (3'-5' exonuclease eri-1)
- pnpt-1 (polyribonucleotide nucleotidyltransferase)
- mut-7 (Exonuclease mut-7)
- disl-2 (DIS3-like exonuclease 2)
- rad-50 (DNA repair protein rad-50;Zinc-hook domain-containing protein)
- polg-1 (DNA-directed DNA polymerase)
- crn-5 (Exosome complex component RRP46 homolog)
- wrn-1 (ATP-dependent helicase wrn-1)
- parn-2 (Target of EGR1 protein 1)
- crn-4 (3'-5' exonuclease crn-4)
- dis-3 (putative exosome complex exonuclease RRP44)
- C08B6.8 (Exonuclease domain-containing protein;putative oligoribonuclease)
- parn-1 (3'-5' exoribonuclease parn-1)
- M02B7.2 (Exonuclease domain-containing protein)
- mrt-2 (Cell cycle checkpoint protein RAD1 homolog mrt-2)
- pold-1 (DNA polymerase delta catalytic subunit)
